MEF2B (myocyte enhancer factor 2B)
Homo sapiens, ChEA3 tissue library, hematopoietic

Content: genes co-expressed with the factor in samples of this tissue

Co-expressed genes (300):
FCGBP, HLA-DQB2, CCL17, CD207, CXCL9, ZSWIM5P3, IL22RA2, CD1B, RP11-134F2.7, CD1A, COTL1P2, CTD-2576F9.1, AC171558.2, CTD-2192J16.22, RP11-428G5.1, SERPINA9, SHISA8, APOE, CCL21, MARCO, TREM2, TMEM160, SH2B2, CADM4, CTD-2574D22.6,
ACTN2, MRPL23, RP11-225N10.3, CCR6, RPL36A-HNRNPH2, TMEM191A, CEBPD, LTB, CTD-3214H19.16, TAS1R3, AC002310.13, CTD-2207O23.10, TMSB10, LL0XNC01-39B3.1, RPS21, FCGR1A, C19orf81, S100B, GUCY2D, RPL13P, IER3, CD81, STK40, KRT19P1, RP4-583P15.15,
RP11-414H17.2, C1QA, CTB-63M22.1, SFTPA2, RPL28, ZDHHC16, LRRC23, CH25H, IGLC3, CTD-2410N18.5, NICOL1, GCSHP2, ABCD1, CTB-60B18.10, TMEM191B, PAICSP6, SLC15A3, RNASEH1P2, AL928654.7, UNC93B6, AC016708.2, RPLP2, DPP9, ZPR1, FBP1,
DNAJB3P, CYBA, CIMIP1, SLAMF8, DCT, CSAG4, NMNAT1P4, APOC1, CGB3, H1-8, RP4-808O4.2, SMIM2, RP11-31H15.2, ELSPBP1, IL22RA1, NKX1-1, SOCS1, ABHD17A, RAB5CP2, AC018641.7, YR211F11.2, SPRR4, OR4X1, AC002069.6, RP11-536P16.4,
OR51A2, SPMAP2, NMNAT1P5, IGLVVI-25-1, CH17-118O6.4, OR2V2, RP11-54P19.1, GAST, RP11-536P16.8, RP11-21I4.2, RP1-215K18.4, RP1-154J13.3, MEMO1P4, OR52J2P, GCNT1P4, OR2H4P, ASB9P1, GPR6, GAS2L1P1, CCT8L2, OR51F5P, UBE2MP1, CTB-96E2.2, RP11-263F14.3, RP11-1379J22.7,
PPP1R26P4, KLHL38, OR10D1P, ANKRD22, CHCHD10, FOXN3P1, RP11-402P6.3, RP11-402P6.4, AC090498.1, FAM187B, RP11-136C24.3, RPL5P21, OSBPL9P4, COX6B1P6, PRAMEF8, CTC-320C6.1, GREP1, APCS, ASS1P7, LA16C-60H5.7, POLE4, AC097463.1, NEUROD6, PLEKHG7, DUXAP6,
SNCB, BCL9P1, RP11-146E13.5, PRDM1, RFPL4AP1, OR2L3, UNC93B1, ADAM24P, RP11-598O8.1, OPN4, HSD3BP5, OR2J2, RNASET2, IGLV3-26, FHIP1A, ELOA3BP, ATOH1, BTRC, MROH2B, GPR15LG, NCKAP5, AKR1B10P1, ZNF402P, MMP20, RP11-707E21.1,
OR6V1, RP11-1H8.6, FAM90A17, HAO2, OR51F4P, SCN10A, AC024082.3, BARHL1, LCMT2, HLA-DPA1, DNM1P33, AC004945.1, CTSH, SRD5A3P1, CST3, FTLP4, RP11-521C20.1, RP11-462H3.2, SP3P, MRPL9P1, OR7E155P, RPL3P4, ZNF733P, PROP1, RP11-432M8.14,
RP5-1158E12.2, RP1-153P14.3, MYBPHL, RP11-959F10.4, ZNF859P, OR2L5, EDC4, VN1R68P, OR4V1P, RBMXL3, SNX18P1Y, HLA-DRB1, AC013268.3, SRFBP1, KRT8P11, UFSP1, FGF20, OR8G5, OSBPL9P3, METRNL, OR11G2, CD1C, PRRG3, ARHGAP23P1, KLHL17,
RP11-444B24.2, C3, ALKBH8, RP11-719N22.1, HLA-DQA1, TCP10L2, HS6ST1P1, MTCO2P6, RP11-49I11.2, UGT2B10, RP11-497J7.1, SLC25A2, RP11-493G17.4, RP11-74D3.2, RCN1P1, RP11-983G14.5, IGFLR1, BRI3, RP11-566K19.11, CARD11, RP11-748L13.2, P2RX2, NPM1P14, GADD45GIP1, FEZF1,
PLEKHN1, OR13C4, TUBA3E, RPL17-C18orf32, RHBDF1P1, RNF112, ZNF285CP, KNCN, OTOL1, TAS1R1, ECI1, CORO1B, CTNND2, PTPN2P1, SINHCAFP3, DGAT2L6, PRSS54, TAF10, RP5-1052I5.2, ZMYND15, RP11-390F10.3, HLA-DQB1, SLC25A47, PPP1R1AP2, OR2L2,
SMPD4P2, NAPSB, ZNF648, OR51T1, RNASEK-C17orf49, OR4C45, OR52B4, PPM1AP1, TBC1D21, RP11-166J5.1, CD4, TRPM5, VN1R79P, GM2A, HTR3A, CFHR4, SNAPC2, SERPINF2, ZSCAN12P1, OR7E7P, OR1M1, CTB-50L17.2, ZBTB12BP, RP11-496I2.5, SPATA31D1
